Disease: exudative vitreoretinopathy 7
Species: Xenopus tropicalis
Database: Alliance of Genome Resources disease annotations
Description: An exudative vitreoretinopathy that has material basis in heterozygous mutation in the CTNNB1 gene on chromosome 3p22.1.
Identifier: DOID:0080264
Synonyms: EVR7
Parent terms: is a exudative vitreoretinopathy; is a autosomal dominant disease
Evidence codes: IEA electronic annotation

Associated genes (1):
- ctnnb1 (catenin beta 1): implicated via orthology, IEA based on CTNNB1 (Hsa)
